# Hip

Organism: Homo sapiens
Source: Harmonizome dataset dbGAP Gene-Trait Associations
Set type: trait
Association: gene-trait associations curated from genetic association studies
Measurement: genetic association by data aggregation from genome-wide association and other genetic association studies

The laterally projecting region of each side of the lower or posterior part of the mammalian trunk formed by the lateral parts of the pelvis and upper part of the femur together with the fleshy parts covering them. (BRENDA Tissue and Enzyme Source Ontology, BTO_0001457)

Genes (202):
IGL, CTNND2, TRMT44, GLRB, THSD7B, CACNA1D, INO80, F9, SGCZ, ZNF12, PITPNM3, OCA2, KCNH7, BAZ2B, AFF2, TASOR, ADGRV1, MAGI2, DLGAP1, PLGRKT, DCC, CCDC66, ST18, ZFPM2, LMX1A,
DDR2, CCSER1, NEGR1, CNTN5, CERS6, SDR9C7, TRDMT1, PDE11A, MED13L, STK32B, DPP6, TAMM41, RPL26P32, NRG1, KCNS3, C2CD3, PPME1, MYO5A, GABPB1, LINC02909, CHD7, COL21A1, ARSB, NUP37, FAM135B,
KNL1, MRE11, FSIP1, NPAS3, ASCC3, DLG2, COL13A1, GALNTL6, FLT1, ADAMTSL1, B3GLCT, EDN3, GSDME, CNTN6, SMC5, HMGCR, SEMA5A, ANKRD44, TARBP1, RFPL3S, CSMD3, RNF111, CPNE4, TENM4, DNAH8,
SPTLC1, PSEN1, CSMD1, TCF7L1, ESM1, CPA6, BCR, ZHX3, ANK1, EPHA6, PLCL1, MECOM, RGS6, MBP, PIEZO2, CD2AP, KCNMA1, ACP6, PHACTR1, NOX3, KCNB2, AGBL1, VAMP1, PACRG, TACR3,
KCNH8, PKN2, UBE2G2, RELN, TSPAN5, TTN, SPOCK3, NFKB1, SEPTIN10, TIAM1, CA10, CLCN3, TTC29, WDR25, NHS, ADGRL3, CPNE3, NKAIN2, FMN2, SAXO1, FREM1, PTPRD, CABCOCO1, C3, JAZF1,
PARD3, PPP6C, DMD, FEZ2, AASS, JAM2, PHF20L1, PTPRG, FAIM2, IRF2, LHFPL6, PDE4D, FNDC7, FBXL17, LRFN2, ARMS2, CDH19, TRANK1, FRS2, MAPT, EFCAB6, TSC1, ARHGAP22, DTNB, SUCLA2,
CFAP418, NTM, PALM2AKAP2, SLC2A13, FAM184A, AUTS2, PTPRM, PCDH15, GNRHR, CDH23, NEPNP, DPY19L1, UBP1, AFAP1L2, KLHL1, USH2A, MAGOHB, ERCC3, MSRB3, CSRNP3, IL1RAPL1, MYOCD, KRT77, MKLN1, EEIG2,
TMTC2, CASK, PTH2R, MET, GPC5, TMEM9, EPRS1, MEAK7, OR51G2, ARHGAP6, CPEB2, SRGAP2, PPP4R4, FAM107B, PARP14, RORA, NRG3, PRKG1, ABCB11, MACROD2, DNAJC5B, CALN1, TBC1D8, COL24A1, TECTA,
PKP1, PSD3
